rough endoplasmic reticulum
Caenorhabditis elegans, Gene Ontology annotations

The rough (or granular) endoplasmic reticulum (ER) has ribosomes adhering to the outer surface; the ribosomes are the site of translation of the mRNA for those proteins which are either to be retained within the cisternae (ER-resident proteins), the proteins of the lysosomes, or the proteins destined for export from the cell. Glycoproteins undergo their initial glycosylation within the cisternae.

Identifier: GO:0005791
Synonyms: RER; rough ER
Parent terms: is a endoplasmic reticulum
Child terms with annotated genes: rough endoplasmic reticulum membrane (11)
Aspect: cellular component
Evidence codes: IDA direct assay; IEA electronic annotation; ISS sequence or structural similarity

Genes annotated directly (5):
- hsp-4 (Endoplasmic reticulum chaperone BiP homolog;Heat shock 70 kDa protein D): located in, IDA PMID:26052671
- maco-1 (Macoilin): located in, IDA PMID:21437263; IDA PMID:21589894
- poml-1 (PON (paraoxonase) and MEC-6 Like): is active in, IDA (part of touch receptor neuron) PMID:26941331
- rps-29 (Small ribosomal subunit protein uS14): located in, IEA
- tram-1 (Translocating chain-associated membrane protein): located in, IDA PMID:12006669

Genes annotated directly: located in, ISS; IEA (7):
let-268, rpl-27, rpl-6, rps-21, rps-23, rps-26, rps-28

Further genes annotated to more specific terms (7):
- dnj-29 (J domain-containing protein)
- sec-61.A (Translocon Sec61/SecY plug domain-containing protein)
- F38A1.8 (SRP54-type proteins GTP-binding domain-containing protein)
- sec-61.G (Protein transport protein Sec61 subunit gamma)
- ccdc-47 (PAT complex subunit CCDC47)
- sec-61.B (Protein transport protein Sec61 subunit beta)
- pifk-1B (Phosphatidylinositol 4-kinase beta)
